Set: Mixed PDB:200045 mix-pool AC fluid and CSF
Species: Homo sapiens
Database: Enrichr library ProteomicsDB 2020
Set type: proteins with high abundance in a cell line or tissue by mass spectrometry
Resource: https://www.proteomicsdb.org/

Genes (286):
A1BG, A2M, ABHD14B, ACE, ACYP2, ADAMTS1, ADAT1, AFM, AGRN, AHDC1, AHSG, ALCAM, ALDH9A1, AMBP, AP1B1, AP2B1, APLP2, APOB, APOC3, APOE, APOH, APP, APRT, ARHGAP39, ARSA,
ASAH1, ATP6AP1, AXL, AZGP1, B3GNT2, B4GALT1, B4GALT5, BARD1, BAZ1B, BCAM, BCOR, BPGM, BPNT2, BTD, C1R, C3, C5, C9, CA1, CACNA2D1, CADM1, CADM3, CALB2, CANT1, CAPS,
CASZ1, CAT, CBFA2T2, CD109, CD14, CD44, CDH13, CDH2, CDV3, CFB, CFH, CHGB, CLN5, CLSTN1, CLU, CMBL, CNTN1, COL12A1, COL18A1, COL1A1, COL6A1, COTL1, CP, CPVL, CRABP1,
CRELD1, CRYAB, CSPG4, CSPP1, CST3, CTBS, CTSB, CTSD, CTSL, CTSZ, CUTA, CXADR, CYCS, DAG1, DDR1, DENR, DPP7, DSC2, DSG2, DST, DTD1, ECM1, EFEMP1, ENDOD1, ENO2,
ENTPD6, EPC1, ESAM, ESD, EVI5, EXTL2, F10, F2, FAAP100, FABP3, FAM3A, FAM3C, FBXO11, FCER1G, FGB, FN1, FTH1, FUCA1, FUCA2, GAA, GALNS, GAP43, GAS6, GC, GDA,
GDI1, GGCT, GGH, GM2A, GOLM1, GOT1, GOT2, GPNMB, GPR180, GSN, GSS, GSTM2, GSTM3, GTF2IRD1, HBA2, HBB, HBD, HEXA, HEXB, HGFAC, HPX, HRG, HSPA13, HSPA2, HSPG2,
IGFBP3, IGFBP6, IGFBP7, IGSF8, IMPA1, ITGB8, ITIH1, ITIH2, ITIH3, ITIH4, ITM2B, KATNAL2, KDM6A, KLK6, KNG1, KRT1, KRT10, KRT14, KRT9, LAMB1, LAMB2, LAMP2, LARP6, LATS1, LMAN2,
LMTK2, LUM, LYST, LYZ, MAN1A1, MAN1B1, MAN2A2, MAN2B1, MANSC1, MAT2B, MCAM, MINPP1, MLEC, MRC2, MSLN, NAGLU, NCAM1, NDEL1, NEO1, NID1, NID2, NPC2, NPEPPS, NRCAM, NRP1,
NUCB1, OPTN, PAM, PARK7, PCDH1, PCOLCE, PFN2, PGLS, PHF12, PHF21A, PLD4, PLG, PLOD1, PLTP, PLXDC2, PLXNA2, POLI, POMGNT1, PPP5C, PRCP, PRNP, PROCR, PROS1, PSAP, PSMB1,
PTPRF, PTPRG, PTPRS, QSOX1, QSOX2, RARRES2, REST, RGL2, RNASET2, ROBO1, RPE, SCG2, SDF4, SELENBP1, SELENOP, SEMA3C, SEMA7A, SENP6, SERPINA3, SERPINB6, SERPINC1, SERPIND1, SERPINE2, SERPINF1, SERPINF2,
SEZ6L2, SIK2, SIRPA, SMC3, SNX14, SOD2, SOD3, SORT1, SPTBN4, SREBF2, STARD13, SYT1, TBCA, TBX3, TGFBI, THY1, TIMP1, TMEM132A, TNRC18, TNRC6C, TPCN1, TPM3, TPP1, TPPP3, TRERF1,
TTC21B, TTR, UQCC4, UROD, USP40, VASN, VGF, VTN, XYLT2, YIPF3, ZBTB2
